Gene list: REACTOME_PTEN_REGULATION
Species: Mus musculus
Database: MSigDB 2026.2.Mm, Reactome pathways
Description: PTEN Regulation
Exact source: R-MMU-6807070

Members (100):
- Psma3 (proteasome subunit alpha 3)
- Wwp2 (WW domain containing E3 ubiquitin protein ligase 2)
- Akt3 (Akt serine/threonine kinase 3)
- Phc1 (polyhomeotic 1)
- Mlst8 (MTOR associated protein, LST8 homolog (S. cerevisiae))
- Lamtor4 (late endosomal/lysosomal adaptor, MAPK and MTOR activator 4)
- Psmb2 (proteasome (prosome, macropain) subunit, beta type 2)
- Cbx2 (chromobox 2)
- Psma6 (proteasome subunit alpha 6)
- Psma4 (proteasome subunit alpha 4)
- Mecom (MDS1 and EVI1 complex locus)
- Psmb1 (proteasome (prosome, macropain) subunit, beta type 1)
- Gatad2b (GATA zinc finger domain containing 2B)
- Lamtor1 (late endosomal/lysosomal adaptor, MAPK and MTOR activator 1)
- Psmb7 (proteasome (prosome, macropain) subunit, beta type 7)
- Scmh1 (Scm polycomb group homolog 1)
- Ubb (ubiquitin B)
- Usp7 (ubiquitin specific peptidase 7)
- Csnk2a1 (casein kinase 2, alpha 1 polypeptide)
- Psmb5 (proteasome (prosome, macropain) subunit, beta type 5)
- Psmc1 (protease (prosome, macropain) 26S subunit, ATPase 1)
- Cbx8 (chromobox 8)
- Psmc3 (proteasome (prosome, macropain) 26S subunit, ATPase 3)
- Usp13 (ubiquitin specific peptidase 13 (isopeptidase T-3))
- Psmc4 (proteasome (prosome, macropain) 26S subunit, ATPase, 4)
- Psmb4 (proteasome (prosome, macropain) subunit, beta type 4)
- Uba52 (ubiquitin A-52 residue ribosomal protein fusion product 1)
- Psmd14 (proteasome (prosome, macropain) 26S subunit, non-ATPase, 14)
- Mta2 (metastasis-associated gene family, member 2)
- Bmi1 (Bmi1 proto-oncogene, polycomb ring finger)
- Psmc6 (proteasome (prosome, macropain) 26S subunit, ATPase, 6)
- Mta1 (metastasis associated 1)
- Lamtor2 (late endosomal/lysosomal adaptor, MAPK and MTOR activator 2)
- Cbx4 (chromobox 4)
- Rheb (Ras homolog enriched in brain)
- Pten (phosphatase and tensin homolog)
- Pml (promyelocytic leukemia)
- Chd3 (chromodomain helicase DNA binding protein 3)
- Psmc5 (protease (prosome, macropain) 26S subunit, ATPase 5)
- Psmb3 (proteasome (prosome, macropain) subunit, beta type 3)
- Akt1 (Akt serine/threonine kinase 1)
- Mta3 (metastasis associated 3)
- Ubc (ubiquitin C)
- Psmd1 (proteasome (prosome, macropain) 26S subunit, non-ATPase, 1)
- Psmd3 (proteasome (prosome, macropain) 26S subunit, non-ATPase, 3)
- Psmb6 (proteasome (prosome, macropain) subunit, beta type 6)
- Rps27a (ribosomal protein S27A)
- Psmd7 (proteasome (prosome, macropain) 26S subunit, non-ATPase, 7)
- Psma1 (proteasome subunit alpha 1)
- Rbbp7 (retinoblastoma binding protein 7, chromatin remodeling factor)
- Otud3 (OTU domain containing 3)
- Psma2 (proteasome subunit alpha 2)
- Phc2 (polyhomeotic 2)
- Psmc2 (proteasome (prosome, macropain) 26S subunit, ATPase 2)
- Suz12 (SUZ12 polycomb repressive complex 2 subunit)
- Psma7 (proteasome subunit alpha 7)
- Rragd (Ras-related GTP binding D)
- Tnks2 (tankyrase, TRF1-interacting ankyrin-related ADP-ribose polymerase 2)
- Psmd12 (proteasome (prosome, macropain) 26S subunit, non-ATPase, 12)
- Rptor (regulatory associated protein of MTOR, complex 1)
- Slc38a9 (solute carrier family 38, member 9)
- Chd4 (chromodomain helicase DNA binding protein 4)
- Mkrn1 (makorin, ring finger protein, 1)
- Ring1 (ring finger protein 1)
- Lamtor3 (late endosomal/lysosomal adaptor, MAPK and MTOR activator 3)
- Gatad2a (GATA zinc finger domain containing 2A)
- Psmd2 (proteasome (prosome, macropain) 26S subunit, non-ATPase, 2)
- Psma5 (proteasome subunit alpha 5)
- Adrm1 (adhesion regulating molecule 1 26S proteasome ubiquitin receptor)
- Maf1 (MAF1 homolog, negative regulator of RNA polymerase III)
- Uba52rt (ubiquitin A-52 residue ribosomal protein fusion product 1, retrotransposed)
- Psmd13 (proteasome (prosome, macropain) 26S subunit, non-ATPase, 13)
- Sall4 (spalt like transcription factor 4)
- Nedd4 (neural precursor cell expressed, developmentally down-regulated 4)
- Rnf2 (ring finger protein 2)
- Prex2 (phosphatidylinositol-3,4,5-trisphosphate-dependent Rac exchange factor 2)
- Xiap (X-linked inhibitor of apoptosis)
- Ezh2 (enhancer of zeste 2 polycomb repressive complex 2 subunit)
- Psmd11 (proteasome (prosome, macropain) 26S subunit, non-ATPase, 11)
- Trim27 (tripartite motif-containing 27)
- Mtor (mechanistic target of rapamycin kinase)
- Csnk2b (casein kinase 2, beta polypeptide)
- Rbbp4 (retinoblastoma binding protein 4, chromatin remodeling factor)
- Rraga (Ras-related GTP binding A)
- Cbx6 (chromobox 6)
- Psmd6 (proteasome (prosome, macropain) 26S subunit, non-ATPase, 6)
- Rragb (Ras-related GTP binding B)
- Hdac1 (histone deacetylase 1)
- Rnf146 (ring finger protein 146)
- Phc3 (polyhomeotic 3)
- Tnks (tankyrase, TRF1-interacting ankyrin-related ADP-ribose polymerase)
- Frk (fyn-related kinase)
- Akt2 (Akt serine/threonine kinase 2)
- Csnk2a2 (casein kinase 2, alpha prime polypeptide)
- Psmd8 (proteasome (prosome, macropain) 26S subunit, non-ATPase, 8)
- Stub1 (STIP1 homology and U-Box containing protein 1)
- Rragc (Ras-related GTP binding C)
- Lamtor5 (late endosomal/lysosomal adaptor, MAPK and MTOR activator 5)
- Eed (embryonic ectoderm development)
- Mbd3 (methyl-CpG binding domain protein 3)
